Organism: Homo sapiens
Source: miEAA, miRTarBase mature

microRNAs (2):
hsa-miR-130b-3p hsa-miR-29c-5p

microRNA set: PTER
